Organism: Rattus norvegicus
Source: Rat Genome Database disease ontology annotations
Evidence codes: ISO sequence orthology

Genes annotated directly (1):
- Kitlg (KIT ligand): ISO from OMIM; ISO from ClinVar PMID:24033266

Disease: Skin/Hair/Eye Pigmentation, Variation In, 7
Identifier: DOID:9007207
Synonyms: SHEP7; Skin-Hair-Eye Pigmentation 7, Blond-Brown Hair; Skin-Hair-Eye Pigmentation 7, Dark-Light Skin
Parent terms: is a pigmentation disease; is a Skin Abnormalities
